# Cdc2 Myeloid Dendritic Cell (id:113)

Organism: Homo sapiens
Source: Enrichr library HuBMAP ASCT plus B augmented w RNAseq Coexpression
Set type: marker genes of a cell type
Resource: https://hubmapconsortium.github.io/ccf-asct-reporter/

Genes (101):
AIF1, AOAH, APOBR, ARHGAP30, BIN2, BTK, C1orf162, CCR1, CCR2, CCR5, CD1C, CD300A, CD300LB, CD300LF, CD48, CD53, CD74, CD86, CIITA, CLEC10A, CLEC12A, CLEC7A, CSF1R, CSF2RB, CTSS,
CYBB, CYTH4, DOK2, FCER1A, FCER1G, FCGR2A, FCGR2B, FCGR2C, FCGR3A, FGD2, FGL2, FGR, FOLR2, GIMAP4, GIMAP5, GIMAP8, HCK, HK3, HLA-DMA, HLA-DMB, HLA-DPA1, HLA-DPB1, HLA-DQB1, HLA-DRA, HLA-DRB1,
HLA-DRB3, HSPA7, IGSF6, IL10RA, IRF8, ITGAM, ITGAX, ITGB2, JAML, LAPTM5, LCP2, LILRA1, LILRB1, LILRB2, LILRB4, LRRC25, LSP1, LST1, LY86, LYZ, MNDA, MPEG1, MS4A14, MS4A4A, MS4A6A,
MS4A7, MYO1F, NAPSB, NCF1, NCF1B, NCF1C, NCF4, NCKAP1L, NFAM1, PARVG, PIK3R5, PIK3R6, PLEK, PTPRC, RNASE6, SASH3, SIGLEC1, SIGLEC7, SIGLEC9, SNX20, SPI1, TAGAP, TLR8, TYROBP, VSIG4,
WDFY4
